negative regulation of cytoplasmic translational initiation in response to stress
Aspergillus nidulans FGSC A4, Gene Ontology annotations

Any process that stops, prevents or reduces the rate of cytoplasmic translation initiation as a result of a stimulus indicating the organism is under stress.

Identifier: GO:1990625
Parent terms: is a negative regulation of translation in response to stress; is a negative regulation of translational initiation in response to stress; is a negative regulation of cytoplasmic translational initiation; is a regulation of cytoplasmic translational initiation in response to stress
Aspect: biological process
Evidence codes: IEA electronic annotation

Genes annotated directly (1):
- ded1: involved in, IEA
